Testosterone measurement
Homo sapiens, DisGeNET, all sources

UMLS: C0523912
Class: Laboratory Procedure

Score 0.1 to 0.3 (14):
ATP1B2, FGF11, POLR2A, SHBG, IL1R2, TNFSF12, MPDU1, ZKSCAN5, WRAP53, ZBTB4, ZNF394, REEP3, ZNF789, TNFSF12-TNFSF13
